mir-148
Sus scrofa, miEAA, miRBase Family precursor

microRNAs (3):
ssc-mir-148b, ssc-mir-152, ssc-mir-148a
